# cell proliferation involved in endocardial cushion morphogenesis

Organism: Mus musculus
Source: Gene Ontology annotations
Aspect: biological process
Evidence codes: IMP mutant phenotype

Any cell proliferation that is involved in endocardial cushion morphogenesis.

Shown not to apply (1):
- Tgfbr2 (transforming growth factor, beta receptor II): involved in, IMP PMID:20652948

Identifier: GO:1905315
Parent terms: is a cell proliferation involved in heart morphogenesis; part of endocardial cushion morphogenesis
